Gene list: PMC4753150 F4
Species: Homo sapiens
Database: Enrichr library PFOCR Pathways 2023
Study: PMC4753150
Set type: genes read from a pathway figure of a published paper
Resource: https://pfocr.wikipathways.org/

Genes (15):
- SOX7 (SRY-box transcription factor 7)
- AXIN2 (axin 2)
- SOX21 (SRY-box transcription factor 21)
- SPRR1A (small proline rich protein 1A)
- MYCBP (MYC binding protein)
- TCF4 (transcription factor 4)
- CD44 (CD44 molecule (IN blood group))
- MSX1 (msh homeobox 1)
- SFRP1 (secreted frizzled related protein 1)
- MYC (MYC proto-oncogene, bHLH transcription factor)
- VDR (vitamin D receptor)
- CDC20 (cell division cycle 20)
- GPX2 (glutathione peroxidase 2)
- WIF1 (Wnt inhibitory factor 1)
- MED1 (mediator complex subunit 1)
